# PML body organization

Organism: Homo sapiens
Source: miEAA, miRPathDB GO Biological process mature

microRNAs (3):
- hsa-miR-27a-3p
- hsa-miR-9-5p
- hsa-miR-654-3p
